Organism: Homo sapiens
Source: Gene Ontology annotations
Aspect: molecular function
Evidence codes: IBA biological aspect of ancestor; IDA direct assay; IEA electronic annotation; IMP mutant phenotype; ISS sequence or structural similarity

Genes annotated directly (9):
- ASH1L: enables, IDA PMID:26002201; IEA
- NSD1 (nuclear receptor binding SET domain protein 1): enables, IMP PMID:20837538; IDA PMID:21196496; ISS; IBA; 1 more
- NSD2 (nuclear receptor binding SET domain protein 2): enables, IMP PMID:24595546; IMP PMID:33941880; IBA
- NSD3 (nuclear receptor binding SET domain protein 3): enables, IMP PMID:21555454; IBA; IEA
- PRDM9 (PR/SET domain 9): enables, IMP PMID:24634223; ISS; IBA
- SETD2: enables, IMP PMID:19141475; IDA PMID:23043551; IMP PMID:23325844; IMP PMID:23622243; 6 more
- SETD5 (SET domain containing 5): enables, ISS; IEA
- SETMAR (SET and mariner transposase domain methyltransferase): enables, IMP PMID:21187428; IMP PMID:22231448; IBA
- SMYD2 (SET and MYND domain containing 2): enables, ISS; IBA; IEA

Further genes annotated to more specific terms (2):
- SMYD3 (SET and MYND domain containing 3)
- SMYD5 (SMYD family member 5)

GO term: histone H3K36 methyltransferase activity
Catalysis of the reaction: S-adenosyl-L-methionine + histone H3 L-lysine (position 36) = S-adenosyl-L-homocysteine + histone H3 N6-methyl-L-lysine (position 36). This reaction is the addition of a methyl group to the lysine residue at position 36 of the histone H3 protein.
Identifier: GO:0046975
Synonyms: histone H3K36 methylase activity; histone lysine N-methyltransferase activity (H3-K36 specific); histone methylase activity (H3-K36 specific); histone methyltransferase activity (H3-K36 specific); histone-H3K36 methyltransferase activity
Parent terms: is a protein-lysine N-methyltransferase activity; is a histone H3 methyltransferase activity
Child terms with annotated genes: histone H3K36 dimethyltransferase activity (4); histone H3K36 trimethyltransferase activity (6)
